Organism: Danio rerio
Source: Alliance of Genome Resources disease annotations
Evidence codes: IEA electronic annotation

Associated genes (1):
- ctnna1 (catenin alpha 1): implicated via orthology, IEA based on CTNNA1 (Hsa), Ctnna1 (Mmu)

Disease: patterned macular dystrophy 2
A patterned macular dystrophy characterized by bilateral accumulation of pigmented or yellowish material at the level of the retinal pigment epithelium in lesions that resemble the wings of a butterfly that has material basis in heterozygous mutation in the CTNNA1 gene on chromosome 5q31.
Identifier: DOID:0060864
Synonyms: butterfly-shaped pigmentary macular dystrophy 2; butterfly-shaped pigmentary maculary dystrophy 2; MDPT2
Parent terms: is a patterned macular dystrophy
